Organism: Homo sapiens
Source: Harmonizome dataset ChEA Transcription Factor Targets 2022
Set type: transcription factor
Association: target gene-transcription factor associations from low-throughput or high-throughput transcription factor functional studies
Measurement: association by data aggregation

Genes (169):
ACOT11, ACYP1, ADORA1, ALPI, ALS2, ARHGEF5, ARTN, ATP1A2, ATP1A3, BLOC1S2, C4A, C4B, CALCR, CAMP, CCKBR, CCT7, CES1, CHAT, CLDND2, CNIH3, COL11A2, COL12A1, CSMD2, CYB561, DAB2IP,
DCST2, DCTN1, DDR1, DIO1, DNALI1, DPH2, DUOX2, ELAVL2, EPHA5, ETNK2, EXT1, FBXO46, FXYD5, GABBR1, GAK, GHRHR, GNG7, GORASP1, GPR32, GPR84, GPSM3, GRIN2B, GSR, HAPLN2, HEATR1,
HOXA13, HS2ST1, IL11RA, IL3, ITIH1, JPH4, KCNIP2, KCNN3, KCNS2, KLK2, LY6G5C, LYPD4, MAS1, MEA1, MED6, MEOX2, MSTO1, MTMR11, MYO15A, MYO18A, MYOD1, NCF2, NEU1, NEUROG1, NFIX,
NHLH1, NOS1, NPHP4, NR4A1, NRXN2, NUP62, OR10H1, OR1I1, OR2A5, OR2H2, OR2T11, OR2T2, OR2T27, OXCT2, PAPOLG, PARP10, PCBP4, PCDH12, PCDHGA6, PCDHGB4, PDRG1, PGC, PITRM1, PLAGL2, PPP1R1B,
PPP2R5D, PRCC, PRRT1, PSG2, PSG3, PSG4, PSG5, PSG6, PSG8, PSG9, PSMB8, PSMB9, PTN, RAB3GAP2, RAB5B, RABL2A, RAMP3, RFX5, RGS8, RIN3, RNASE7, RPA3, RUMY1, RUNX2, S100A13,
SAP30L, SCN2B, SEMA3G, SGSH, SH2D2A, SIGLEC9, SLAMF8, SLC5A9, SLCO2B1, SMARCD3, SORCS3, SOX9, SPAG7, SPATC1, SPOCK1, SPRR1A, SSTR2, TACC2, TEDDM1, TGFBI, TMEM132E, TMEM97, TNF, TNS1, TNXB,
TP53TG3, TRAK1, TRIP13, TRPV6, TTYH2, TUB, TUFM, USF1, WDR46, WHR1, XAB2, YPEL4, ZDHHC24, ZFHX2, ZHX3, ZNF274, ZNF485, ZNF558, ZNF574

Set: MYCN-19997598-NEUROBLASTOMA-HUMAN
Study: PMID:19997598
